Organism: Homo sapiens
Source: Probes & Drugs

Targets (10):
- HTR3D (5-hydroxytryptamine receptor 3D): biochemical pActivity 6.49; cellular pActivity 6.5
- CYP2D6 (cytochrome P450 family 2 subfamily D member 6 (gene/pseudogene)): biochemical pActivity 4.5
- SLC22A2 (solute carrier family 22 member 2): cellular pActivity 4.72
- HTR3B (5-hydroxytryptamine receptor 3B): biochemical pActivity 6.49; cellular pActivity 6.5
- SLC22A3 (solute carrier family 22 member 3): cellular pActivity 5.55
- HTR3A (5-hydroxytryptamine receptor 3A): biochemical pActivity 6.49; cellular pActivity 6.5
- PLAU (plasminogen activator, urokinase): biochemical pActivity 5.2
- SLC22A1 (solute carrier family 22 member 1): cellular pActivity 5.0
- HTR3E (5-hydroxytryptamine receptor 3E): biochemical pActivity 6.49; cellular pActivity 6.5
- HTR3C (5-hydroxytryptamine receptor 3C): biochemical pActivity 6.49; cellular pActivity 6.5

Compound: PD071245
